Organism: Mus musculus (genes given as human orthologs)
Source: Harmonizome dataset Allen Brain Atlas Adult Mouse Brain Tissue Gene Expression Profiles
Set type: tissue
Association: gene-tissue associations by differential expression of gene across tissues
Measurement: gene expression by in situ hybridization

High expression (993):
NUDT22, ARMC10, IHO1, TMEM169, AURKB, NIPA1, ZNF462, GNPNAT1, TBKBP1, MRPL46, SPOPL, PRSS38, PTPRT, ANKRD28, AURKA, GUCY1A2, FUT4, OR13A1, GP2, MDGA1, GSR, SNRPD2, FIG4, KCNJ8, MLLT11,
PAPSS2, MCM9, PARVB, TTC34, ANGPTL1, PPP1R3A, CLYBL, NEURL4, PALB2, JKAMP, KISS1, TWNK, NDUFAF2, AVL9, EMD, EXOG, CABYR, RPF1, REEP5, PLK1, MUS81, NDUFA8, ALG2, PTCHD1, EIF3D,
SERPINF1, ITGAE, RIT2, KLB, MFSD12, TSHZ2, ZNF639, PDCL3, PAM16, COX7B, SHOX2, CD5, MAP1LC3A, VAPB, EEF1A1, MAP3K20, CCDC61, PNPLA7, LY86, PCSK7, ALX1, GPR45, AWAT1, EMILIN3, LSM14B,
TOPBP1, TMEM250, THOC5, KAT8, SMU1, C1orf210, ALOX5, MAN1B1, ADCY3, TRIB1, DMBT1, KCNA3, TENT5D, HOXA4, ISCU, VDAC1, ZMYND8, C10orf88, TMF1, LRRIQ4, PARN, CSTB, EIF5, LOXL3, PAQR8,
UBE2V2, GALNT12, ELF4, CD300LG, BMPR2, FBXO28, LRP11, ZC3H6, GPR37, OR2T6, ATP5MC3, COPS5, DNAJC3, KRTCAP2, FADS3, TIMM22, BBC3, BEX3, SCN9A, HEATR5A, DNAJC5B, WNT2B, TEKT4, BMPR1B, GFI1B,
TSSC4, ESD, FOXI1, PDE6D, POLR2B, CPSF2, KLHL15, MEPE, CLTA, PIGW, PCYT1A, ACSM5, REM1, CAMSAP3, MOCS2, DMRTA1, SEMA4F, PLSCR5, ABCC2, SPON2, ATPSCKMT, SNCG, ELP3, GNG11, ACTC1,
GGCT, GTF3A, COPA, BIN3, ERAP1, ZNF408, SLC38A9, SLC10A5, PARPBP, DENND3, TRAPPC5, GATAD1, USP33, ELAVL2, CRLF2, PSMD13, OR2C1, BTD, TMEM41B, NANOG, SELENOI, DYNLT3, MSMO1, UBQLN3, TSHB,
PTPMT1, SLCO6A1, STAU2, FGF13, NFAM1, PUS3, DYNC1LI2, CNBD2, PRMT7, UTP3, SNAP91, TMEM114, CRH, STK3, POP7, LIG3, C1QBP, NDUFA2, RTKN, DPYSL4, PHKB, QPRT, FBXW8, SGSM3, MDC1,
IFT54, ITGA11, RAN, WARS1, GTSE1, THUMPD2, NUP133, NUDT12, FGGY, LDHD, TCFL5, PSMD12, METTL26, MMAA, GUK1, EPB41L3, VSNL1, STARD4, ARID1A, FAM170A, MSTO1, ADIPOR2, POLDIP2, PTPN18, YIF1A,
MDM4, HSF4, CD74, PPP1R11, EIF4G1, CASP8AP2, ZC3H12C, STX17, KIF13B, CIMAP1D, ATP9B, AJAP1, CHURC1, FRRS1, SNX22, MOK, RAB20, CNTN1, GPR82, NUDCD1, KLHDC8A, HLX, VDAC3, ANKRD55, TADA2B,
TEFM, SCEL, SLC35B2, ATG12, ACACA, SGPP1, DGKE, CCNDBP1, TMC2, ATP6V1B2, BMP5, GLRX, IFT22, SDHD, VEPH1, CCKAR, TRMT112, PRDM14, F7, PPIL1, SYDE2, PIF1, THADA, AQR, CHP1,
MAP4K5, HDHD3, ASAH2, POLR3A, TAF11, IL20RA, AGPAT3, SAMSN1, XCL1, PDCD6, NUP62, M6PR, VEGFB, DENND5A, NDUFS8, BIN1, PTDSS1, SPRR1A, CXCL16, BAZ2B, SH3PXD2A, GPSM3, FIGNL1, LPIN1, PTPN20,
NDUFB2, BACH2, UTP14A, CATSPERB, NDUFA1, VPS26B, LRRC8A, PHF20, APBB2, SCTR, FMC1, APC2, ZFYVE16, ZNF397, SELENOV, PTGDR2, YPEL5, FBXW2, TIGD4, PLD2, SMTNL2, PLA1A, SRD5A3, OR5A1, EVA1B,
C2orf42, GALNT15, PFKFB1, KLRG1, DENND2C, CDC16, YWHAH, FARSB, LOC100129361, OGFOD3, CEP162, NOC3L, TAS1R3, SIGLEC9, ZC2HC1C, TAF13, C8orf58, GTF2B, CERT1, CCDC34, ANKRD35, PCNX3, NDUFAF1, BACE1, SACK1H,
G6PD, KXD1, OAZ2, CDKN2B, SFN, POU4F3, XPNPEP2, PIP4P2, WASHC1, IFNGR1, CCT8, TXNRD3, PLLP, FDPS, APBB3, SCARB1, ORC3, H1-8, TRAF5, OVCA2, NSUN6, UBE3A, TRPV1, AP3B1, HOXD4,
ANO2, MCRIP2, SPATA20, EIF3F, TRAPPC3L, APCS, TNNI3K, AIF1, TCP11L1, MARCHF5, CIMAP1A, MIX23, RNF215, H1-2, TMCO1, DYNC1I1, OLIG3, RUNX1, RAX, FBXO27, GABRA6, PCSK4, ACSL1, KANK1, OR51D1,
CNDP1, NCDN, CCDC66, TMEM201, STC1, MSH6, IGSF3, G6PC3, ARHGDIG, LTN1, MCCC1, RELA, CLIC5, LMX1B, JMJD8, ABRAXAS2, LHX5, SRP72, NOL7, PLAA, CAPNS1, HACD1, ENGASE, CCNH, SPMAP2L,
MRPL30, L3HYPDH, DMWD, SLURP1, IL12RB1, NRCAM, FCF1, COPS6, GIMAP4, FGFR2, LRWD1, GOLGB1, LRRC10B, ZNF750, LRP2BP, ARL2, MRPL39, LAX1, INSIG1, LETM1, HK1, MAGT1, SLC25A17, VPS41, LHX4,
RAB29, MDH1, SCNN1G, TAS2R4, LMO4, KRT32, TBX21, C3orf38, RNF151, STXBP1, RCC2, EPRS1, PIGP, PRR9, RBM44, GREB1L, ZNF786, FAM193A, SLC34A1, COPRS, TTC39A, SLCO3A1, TMPRSS11F, POLR1C, PLIN4,
KRT35, TTC27, NR1H3, GAL3ST4, MTF2, BPNT2, APOB, ZNF438, AICDA, RNF7, TTC9, SLC7A1, GPRIN2, THY1, BCAP31, GNS, CUL5, PRKRA, ERMP1, STARD10, ZNF251, SKP2, MGRN1, UBA3, TUBE1,
COPS3, CELSR1, MAP1LC3B, NME5, COPB2, RABEP2, SLC25A31, MAP2K2, GAS1, DSE, KIAA2013, LIPM, PTBP2, FREY1, RRAS, CCR6, HAPLN2, CTBP1, HPN, FRS3, ACP6, KRT31, ATP8A2, TMEM150C, DHRS13,
CMSS1, LDLR, ODR4, OSGIN1, PREP, ACOT8, DNMBP, MSH5, MUM1, UBE3C, TIMM10, TLK2, XKR5, DERL3, KRTAP15-1, GCNT3, GBX2, KLC4, CHMP1A, NOX1, ERAS, COX6A1, CHLSN, FXR1, LGR5,
C16orf78, SLC25A25, PADI1, SH2D3C, PEAR1, IRAK1, MMEL1, ATP1B4, GAB2, KLHL25, DNAH11, ATP6V0E2, TMEM184C, SPATA7, DNMT3B, LRMDA, EIF1B, PLXNA3, ABTB2, TRAPPC2, PNP, PPCS, HMBOX1, LOC101929469, UBE2G2,
OR10C1, MCTS1, TLE6, TFRC, KCNC4, SULT4A1, GTF3C5, PSTPIP2, C8orf74, DAPK3, DISP2, FAM124B, MTBP, CDC42BPG, RNF166, PLA2G6, CEP164, ADAMTS10, CRTAC1, MTAP, B3GNT8, ACTA1, SLC39A9, CDC5L, PKD1L2,
SLC6A18, TAT, RIDA, LNPK, KANK3, RPN1, SEPTIN7, NCOA4, SPMAP2, RDH16, UTP15, TXN, CADM4, HOXD10, CDK5, EGLN3, BTBD1, ATP5F1A, MYH7, EPS15L1, PHB1, TAS2R1, BIRC2, MPP4, IRF9,
MYB, SYCP3, ELOVL1, PITPNM3, SLC22A23, SIRT2, ESS2, DCN, TAFAZZIN, CD164, WDR45, SPRYD4, PLA2G12A, EEF2, ITGB1BP1, KIF3A, C3orf52, SH3BGRL2, PNPT1, ARMCX5, COQ9, DNAJB7, ELAC2, EPPIN-WFDC6, ENTREP1,
UBE2Z, LPAR3, BPIFA3, DMTF1, PARP12, SCRN3, SNRNP35, VPREB3, NDRG3, TGM4, FAM170B, DCAF4, OFD1, AIFM2, USP49, NFKBIE, RPUSD4, ATP6V1A, PLAAT3, GEMIN5, GJD2, STAC, SELENOT, MYRFL, SMIM14,
DMC1, THTPA, RASGRP3, PALM2AKAP2, VPS26C, ETAA1, ZBTB21, CNTD1, SCN8A, ATP13A2, BARX2, RGS19, TFPI, MRPL22, OCIAD1, ADAMTSL2, EMB, SCRIB, DRC10, ATP6V1H, SPEN, SUPT3H, BRAP, MAST4, UBE2W,
GDF15, ME1, CDC42EP5, PIP4P1, FGFBP3, NXPE3, ATP6V0A1, POU4F1, ZDHHC21, PMEL, DPH7, SOS1, RSRC1, TAS2R42, PNRC1, RUFY4, NEK6, SNX5, LOC101928991, CNIH3, PGF, FJX1, MTF1, B4GALNT3, KCP,
OS9, POGLUT1, EIF4EBP3, PPP6R3, SFRP4, CD80, NEK3, PHB2, MAD1L1, TXNDC8, GAB1, TESK1, C18orf32, PAQR5, NODAL, ANTKMT, COL22A1, GK, SACK1E, FGD4, GAB3, COX6B1, CXCL3, DNAH8, TRAPPC1,
RGS9BP, FGL2, DNPEP, RSAD2, ARID5B, BIVM, TEX10, PEX5L, RRAGC, ENPP5, CKAP2L, SPATC1L, CLASP1, GYG1, POU2F1, GPR26, TIMM8A, SLC27A4, CLTC, MMP15, KIF23, MAPK11, SMAP2, MCRS1, ZMAT3,
GABPB2, TAS2R7, VSX2, NFATC1, PPIP5K2, DDX1, SIGLEC8, ZNF217, HPX, GBA1, RNF115, ENO1, RAB11FIP5, ITFG1, CHEK2, NEGR1, PATL2, STAT6, SYNGR3, ELOVL6, UTP6, CSPP1, LAD1, TAF1B, SLIRP,
PATZ1, IP6K1, OR10J5, KCNE2, ARTN, ABCD4, VAMP1, RIOX2, SPATA22, CEBPG, DCUN1D1, NEDD1, TAS2R38, IPO8, PLEKHM1, TMC4, TLE5, EPS8L3, KCNA2, SGO2, SLC23A3, PNPO, IGF2R, ELMOD3, SLC6A15,
GPER1, PPP2R1B, RRAGB, FHIT, SERAC1, HOXB13, UPK1B, ZDHHC5, KCNK13, VRTN, EGF, PDRG1, TPH2, MED4, VCP, WNT1, YWHAG, COP1, DDX11, SGK2, CLDND2, MDK, TRAK1, CEP57L1, YWHAB,
SDR39U1, PKIG, EDEM1, SLC26A8, PRPH, CREB3L1, OSBP, MRPL19, NAPG, TEX28, DTD1, IMPA1, GPATCH2L, WNT4, SEZ6L2, NUCB1, AHNAK2, KRT26, NFE2L2, EIF4A3, TIMD4, VPS37B, HMCES, AFF3, AQP9,
EXTL2, TCF19, CCL19, GDAP2, GSX2, BLTP3A, SINHCAF, UBASH3A, NME2, ZNF667, TSPYL5, SLC22A13, EFHD1, DGKQ, FABP1, MED8, FHIP2A, ST8SIA4, MIF, MTOR, ANAPC2, ENPP4, EPPK1, USO1, LCN9,
UBE2O, TMEM54, OR52D1, GNAS, GLT1D1, SLC2A4, MLXIPL, MPP1, KIF1A, MYL12B, ELOA, DSC2, DBT, IRF7, OASL, TRAF3, SNX19, CHGA, PCBP3, MIGA1, TMCC2, TCHP, PIP5K1B, RARA, LRRC34,
OR1L6, VCPKMT, SLC6A9, TMUB2, CCDC54, ATP2A2, PHLPP2, TMEM11, DAP, CAPN3, TOR1AIP1, MKI67, BOC, PSENEN, SH2D7, CYB5B, LETMD1, RCL1, SLC27A2, FAM171A2, AOC2, TASL, SPDL1, RALGPS1, RBM15B,
RANBP1, ATRAID, CCDC177, PSMA7, ABCC8, USP50, KANSL2, AGRN, DRAM2, SFRP1, ACTR3, NDNF, TSSK3, EEA1, LY6G6D, MRPL13, CENPP, GREM2, SNF8, HCRTR1, ABHD10, KCNMB2, ZNF618, ATOSB, AXIN1,
SULT1C3, ABHD8, METTL14, PLK3, SALL3, HHAT, HOXD3, ITSN2, SLC38A4, EFR3B, ZFX, PLP1, SLC4A8, MYOM3, SNAPC1, SRARP, ADGRF4, CCNL1

Low expression (597):
EMILIN1, WIPI1, CDC40, DCLK1, FAM133B, THBS1, UNC13B, ERRFI1, FGFR4, ARHGDIB, SIGLECL1, PLAT, MRC1, PELP1, SLC28A1, PKD2, FMOD, KCNIP3, FLNC, RAI2, TRIM60, CABP5, CTXN1, GFRA2, CSPG4,
METTL25B, ST8SIA2, NME6, RAPGEFL1, ETV4, C1QC, VWA3B, FCMR, SIX2, GATA5, NARF, SUGP2, MYOG, TOR3A, EMSY, HVCN1, SLC7A11, POFUT3, HSF5, AKR1C4, SLC39A4, ANKRD45, C11orf68, SYS1, ANKRD26,
FOSB, SETD3, UQCC6, RFX4, ASRGL1, IQGAP3, XRCC1, MAZ, POMGNT1, FAM81A, TP53I11, TRIM17, AMOTL2, TBC1D10A, CEMIP, CENPE, MXRA8, POGK, EFHC1, TPK1, GLRX2, CPED1, TCF4, DCHS1, TRIL,
SEC22A, NNAT, GRIK2, KY, CPT1B, CHRND, HEBP1, SMARCAD1, HOATZ, EEPD1, NIBAN2, TARDBP, EXPH5, SMIM24, SEMA3F, BCAR3, GUF1, UACA, TUBGCP2, NPC2, ENPP1, FAM161B, OSBPL2, MPLKIP, TNFRSF1A,
PTN, LYSMD4, DOCK6, TMEM167B, PPDPF, CYSLTR2, CIITA, A4GNT, VOPP1, CASZ1, CTPS2, ACR, FAM20A, CTDSPL2, ST3GAL2, B2M, SPTBN4, EYA1, STRA8, TACC3, TMEM132A, HACL1, CCL25, FBXO4, CDX1,
PKP4, AGBL5, ZNF445, LHPP, GNAI2, CCDC166, GLOD4, PAX1, TMEM174, C1QA, E2F7, ZFAND3, ETV1, SMTNL1, RSL24D1, TSNAXIP1, TNPO1, LCN2, NUDT2, ZGPAT, PTK2, CHL1, EDNRB, BICDL2, NAA35,
MAFF, ELL, CFAP90, ACOT2, KCTD11, RNF133, C9orf78, EPB41L2, HEY2, MSR1, C2orf80, LRRC2, JAG1, BCLAF1, CLK4, CELF3, OSBPL10, PSORS1C2, MRTFB, KCNK4, RSPH6A, CDNF, TMIE, IFNLR1, CADM1,
TMEM86A, POLA2, MTA2, FZD7, MRPL53, ZMYND10, TMEM150A, MATR3, PDLIM4, ACOT9, MAIP1, CCDC159, MAPKAPK5, KCNK16, DAPP1, INTS14, DNAI4, KIF2B, MAD2L2, PPP1R17, MED13L, ARHGAP9, WWTR1, DYNLT1, MICOS13,
MMRN1, U2AF2, DGKH, PSMC3IP, ACSS1, DTX3, SSTR4, PTPRZ1, CCNK, GRIN2B, ZWILCH, ZNF777, PLA2G3, ALG8, TIA1, USP27X, NRROS, WNT10A, PIWIL1, C1QTNF4, SLC35G6, OXGR1, NR2F1, CCDC60, RPE,
SDC3, TMEM222, ARL13B, ICAM5, ZC3H12D, DCLRE1A, FGFBP1, PFKP, BHLHA9, PHF1, ORC1, SLC16A11, CIC, DLGAP5, CFAP44, CD3D, FOXS1, CBFA2T3, MNT, PDZD8, RGL2, ARMCX1, HTRA3, RRS1, CIRBP,
KIAA1191, IL2RA, WBP11, MSX2, SESN2, MPIG6B, CWC27, TIMP3, DNAJB5, MTG2, CD151, BAHCC1, HIPK1, QRFPR, SLC16A2, MEF2D, HNRNPDL, PRDM11, H2BW2, MAGI2, C9orf152, ENG, FAM32A, ZMAT1, SAXO6,
PIK3R6, PTPN13, RGS13, WDR82, CCNB3, DEF8, WDR83, PPP1R16B, NCKAP5, OCEL1, PITX2, BCAP29, PIGS, RHOT2, FAM167A, CD2, NTN1, PCDHGA9, MED25, GATD1, TWSG1, TAF3, CDK5R2, YBX3, POLR2D,
RAP2B, SLCO2B1, ARFGAP1, MSC, UBR7, AMZ2, ITM2C, CMKLR1, KIF16B, PIGA, RBM12, CNNM4, PER2, KALRN, MED30, N4BP2L2, ZNF426, INTS6, IFRD1, CERS6, ABHD13, ZBTB43, CAPG, DNAH1, GPR137C,
RCE1, JPH2, VPS9D1, CROCC, RTBDN, NEU3, SYT14, WHR1, GGA1, ANGEL1, EPS8L1, AVEN, PHC3, EGR1, ART1, TAF4, AEBP2, INTS13, CDK5RAP3, MFNG, GJA3, INPP5B, SETD1A, ANKRD27, CELF2,
PLEC, SHISA7, TTC16, CCDC157, PLPP6, FBXL20, BFSP2, UBTD1, NR1I2, XRCC2, IRF2BP1, UGT1A1, KLRG2, PDK1, MRPS10, CENPC, MIB2, OXNAD1, LOC646862, KLHL42, ARHGAP31, PLXNB2, CXXC1, PRKCG, BAZ1B,
ZNF335, CTU1, MORN4, GIMAP6, CSN3, GAPT, ATF7IP, TNRC18, CFAP107, ZGRF1, NHERF1, PLAGL1, LRRC56, CDHR5, ARAF, NUPR1, DPPA5, NGEF, HOXC10, TRIM31, ABR, GXYLT1, IFRD2, TIMM17B, BRI3BP,
CFAP95, RBM8A, DEPDC1, PCDHGC5, CDKN1B, MMP13, NEIL3, B9D2, COL1A1, TSPO2, ANKRD53, PSD3, DRD3, SLC25A45, CYB561, SSH1, TRANK1, HMG20A, SRRT, SERTAD3, TSPAN15, FERD3L, LPP, PHF14, ELK4,
PCED1A, GPR151, SSU72, CCDC73, FOXC1, ARMCX3, ZNF436, RSPH4A, CREB3L4, ZNF219, CD79A, MARK3, SPPL3, ADRA2C, MIF4GD, TMEM88, BANP, GRIA2, LTBP4, MOB1A, BKGD, CTSA, ALOXE3, GFY, ORC4,
KLF14, SAXO2, SLC35C1, YTHDF3, CACFD1, CCDC169, NAV2, SUSD5, CLBA1, ZSWIM5, TTYH1, GJC1, VEGFC, GIT2, SACK1G, CHD1, HLA-A, PARP6, LAMC1, MCMDC2, TGM1, CPA2, SND1, CFAP126, SSC5D,
PRM3, ZCWPW1, PTPRB, HNRNPU, PCDHGA5, FLOT1, RPTOR, KCNJ1, STK11, LDLRAD3, IDO2, MCCC2, RPS2, PHTF2, BMPR1A, KCNC1, OR4D6, OR14J1, MON1B, TAF6L, KDELR1, PLXDC1, CCDC9, CCND3, HNRNPAB,
SUGCT, PCDH10, ZNF646, LENEP, CALHM5, SBF1, DDX41, PHC2, KIF3B, ZFP36, RNF25, DCTN5, HHEX, CD37, PRSS16, CDIN1, SDHAF2, CYP2C8, MPRIP, WDR45B, GTF2A1, TANC2, ASPSCR1, MAN2A2, CCDC33,
SLC35F5, SYNE2, CHDH, MOSPD2, LRRC26, RNF145, TMEM229A, KCNK5, GAPVD1, USP30, CXCR5, ELP6, PRICKLE2, PLCD3, NUP214, MRPS17, SLC30A2, CEBPD, PLEKHH2, SIRT7, NHEJ1, SPP2, SIKE1, PIGL, PRKCQ,
AEBP1, MRPL36, EXD2, PRKG1, CFAP184, USP2, ZNF275, CHTF8, FTSJ1, DNAJB8, EIF4E3, ARG2, RAB17, CACNG3, ARK2C, SELENOO, VPS45, KCNJ9, KCTD4, RITA1, UBL7, CNKSR1, LAMC2, LARGE2, PLCG1,
MEDAG, SH2D5, SLC25A23, PODNL1, SVEP1, CDK13, TBC1D22B, KCTD13, RAD21, ARHGAP29, RPL22, SPATA6, TMEM178A, BBS9, RAC1, LYRM2, POLE2, DLGAP1, MRI1, PALLD, NCEH1, IWS1

Gene list: r8 part of gigantocellular reticular area
